Anaplastic Oligodendroglioma
Homo sapiens, Enrichr library GeDiPNet 2023

Set type: genes associated with a disease
Resource: http://gedipnet.bicnirrh.res.in/

Genes (9):
IDH2, POT1, HES1, GFOD3P, CIC, DTX1, GDNF, HEY1, IDH1
